negative regulation of B cell apoptotic process
Xenopus laevis, Gene Ontology annotations

Any process that stops, prevents, or reduces the frequency, rate, or extent of B cell apoptotic process.

Identifier: GO:0002903
Synonyms: down regulation of B cell apoptosis; down-regulation of B cell apoptosis; downregulation of B cell apoptosis
Parent terms: is a regulation of B cell apoptotic process; is a negative regulation of lymphocyte apoptotic process
Regulates: negatively regulates B cell apoptotic process
Aspect: biological process
Evidence codes: ISS sequence or structural similarity

Genes annotated directly (2):
- aurkb.L (aurora kinase B L homeolog): acts upstream of or within, ISS
- aurkb.S (aurora kinase B S homeolog): acts upstream of or within, ISS
